Organism: Homo sapiens
Source: Gene Ontology annotations
Aspect: molecular function
Evidence codes: EXP inferred from experiment; IBA biological aspect of ancestor; IDA direct assay; IEA electronic annotation; IMP mutant phenotype

Genes annotated directly (1):
- PDXK: enables, IDA PMID:10987144; IDA PMID:17766369; EXP PMID:19351586; IMP PMID:31187503; 3 more

GO term: pyridoxal kinase activity
Catalysis of the reaction: ATP + pyridoxal = ADP + pyridoxal 5'-phosphate.
Identifier: GO:0008478
Parent terms: is a kinase activity; is a phosphotransferase activity, alcohol group as acceptor
